metabolic syndrome X pathway
Rattus norvegicus, Rat Genome Database Pathway Ontology annotations

The metabolic syndrome is a multiphenotypic condition with concurrent features of several diseases and metabolic abnormalities. Insulin resistance, obesity and hypertension are considered risk factors. Alterations in lipid, glucose and cholesterol metabolic pathways, among others, can contribute to the multifactorial metabolic syndrome and the conditions associated with it.

Identifier: PW:0000174
Synonyms: abdominal obesity-metabolic syndrome 1 pathway; dysmetabolic syndrome X pathway; metabolic syndrome pathway
Parent terms: is a cardiovascular system disease pathway; is a metabolic disease pathway
Child terms with annotated genes: type 2 diabetes mellitus pathway (48)
Evidence codes: IMP mutant phenotype

Genes annotated directly (1):
- Hmgcr (3-hydroxy-3-methylglutaryl-CoA reductase): IMP PMID:19461650

Further genes annotated to more specific terms (48):
- Abcc8 (ATP binding cassette subfamily C member 8)
- Adipoq (adiponectin, C1Q and collagen domain containing)
- Akt2 (AKT serine/threonine kinase 2)
- Cacna1a (calcium voltage-gated channel subunit alpha1 A)
- Cacna1b (calcium voltage-gated channel subunit alpha1 B)
- Cacna1c (calcium voltage-gated channel subunit alpha1 C)
- Cacna1d (calcium voltage-gated channel subunit alpha1 D)
- Cacna1e (calcium voltage-gated channel subunit alpha1 E)
- Cacna1g (calcium voltage-gated channel subunit alpha1 G)
- Gck (glucokinase)
- Hk1 (hexokinase 1)
- Hk2 (hexokinase 2)
- Hk3 (hexokinase 3)
- Ikbkb (inhibitor of nuclear factor kappa B kinase subunit beta)
- Ins1 (insulin 1)
- Ins2 (insulin 2)
- Insr (insulin receptor)
- Irs1 (insulin receptor substrate 1)
- Irs2 (insulin receptor substrate 2)
- Irs3 (insulin receptor substrate 3)
- Irs4 (insulin receptor substrate 4)
- Kcnj11 (potassium inwardly-rectifying channel, subfamily J, member 11)
- Mafa (MAF bZIP transcription factor A)
- Mapk1 (mitogen activated protein kinase 1)
- Mapk10 (mitogen activated protein kinase 10)
- Mapk3 (mitogen activated protein kinase 3)
- Mapk8 (mitogen-activated protein kinase 8)
- Mapk9 (mitogen-activated protein kinase 9)
- Mtor (mechanistic target of rapamycin kinase)
- Pdx1 (pancreatic and duodenal homeobox 1)
- Pik3ca (phosphatidylinositol-4,5-bisphosphate 3-kinase, catalytic subunit alpha)
- Pik3cb (phosphatidylinositol-4,5-bisphosphate 3-kinase, catalytic subunit beta)
- Pik3cd (phosphatidylinositol-4,5-bisphosphate 3-kinase, catalytic subunit delta)
- Pik3r1 (phosphoinositide-3-kinase regulatory subunit 1)
- Pik3r2 (phosphoinositide-3-kinase regulatory subunit 2)
- Pik3r3 (phosphoinositide-3-kinase regulatory subunit 3)
- Pik3r5 (phosphoinositide-3-kinase, regulatory subunit 5)
- Pklr (pyruvate kinase L/R)
- Prkcd (protein kinase C, delta)
- Prkce (protein kinase C, epsilon)
- Prkcz (protein kinase C, zeta)
- Slc2a2 (solute carrier family 2 member 2)
- Slc2a4 (solute carrier family 2 member 4)
- Socs1 (suppressor of cytokine signaling 1)
- Socs2 (suppressor of cytokine signaling 2)
- Socs3 (suppressor of cytokine signaling 3)
- Socs4 (suppressor of cytokine signaling 4)
- Tnf (tumor necrosis factor)
